Organism: Homo sapiens
Source: Harmonizome dataset GO Biological Process Annotations 2015
Set type: biological process

Genes (17):
- APOBEC3C (apolipoprotein B mRNA editing enzyme catalytic subunit 3C)
- ALKBH1 (alkB homolog 1, histone H2A dioxygenase)
- FTO (FTO alpha-ketoglutarate dependent dioxygenase)
- TDG (thymine DNA glycosylase)
- ALKBH3 (alkB homolog 3, alpha-ketoglutarate dependent dioxygenase)
- ASCC3 (activating signal cointegrator 1 complex subunit 3)
- APOBEC2 (apolipoprotein B mRNA editing enzyme catalytic subunit 2)
- TET1 (tet methylcytosine dioxygenase 1)
- APOBEC1 (apolipoprotein B mRNA editing enzyme catalytic subunit 1)
- MGMT (O-6-methylguanine-DNA methyltransferase)
- APOBEC3F (apolipoprotein B mRNA editing enzyme catalytic subunit 3F)
- AICDA (activation induced cytidine deaminase)
- APEX1 (apurinic/apyrimidinic endodeoxyribonuclease 1)
- TET3 (tet methylcytosine dioxygenase 3)
- TET2 (tet methylcytosine dioxygenase 2)
- ALKBH2 (alkB homolog 2, alpha-ketoglutarate dependent dioxygenase)
- MPG (N-methylpurine DNA glycosylase)

Set: dna dealkylation
The removal of an alkyl group from one or more nucleotides within an DNA molecule. (Gene Ontology, GO_0035510)
Link: http://amigo.geneontology.org/amigo/term/GO:0035510
